Organism: Caenorhabditis elegans
Source: WormBase anatomy annotations

Genes expressed here (1):
- dig-1 (Mesocentin): WBPaper00028377

Structure: SM2R.a
post-embryonic cell of pedigree SM2R.a
Identifier: WBbt:0007324
Parent terms: is a post-embryonic cell
